# L-proline biosynthetic process

Organism: Xenopus tropicalis
Source: Gene Ontology annotations
Aspect: biological process
Evidence codes: IBA biological aspect of ancestor; IEA electronic annotation

The chemical reactions and pathways resulting in the formation of L-proline, an L-enantiomer of a chiral, cyclic, nonessential alpha-amino acid found in peptide linkage in proteins.

Genes annotated directly (5):
- aldh18a1 (aldehyde dehydrogenase 18 family member A1): acts upstream of or within, IEA
- noxred1 (NADP-dependent oxidoreductase domain containing 1): involved in, IBA
- oat (ornithine aminotransferase): acts upstream of or within, IEA
- pycr1 (pyrroline-5-carboxylate reductase family, member 1): acts upstream of or within, IEA | involved in, IBA
- pycr3 (pyrroline-5-carboxylate reductase 3): acts upstream of or within, IEA | involved in, IBA

Identifier: GO:0055129
Parent terms: is a L-proline metabolic process; is a glutamate family amino acid biosynthetic process
